mitochondrial pyruvate carrier deficiency
Xenopus tropicalis, Alliance of Genome Resources disease annotations

A mitochondrial metabolism disease that is characterized by delayed psychomotor development and lactic acidosis with a normal lactate/pyruvate ratio resulting from impaired mitochondrial pyruvate oxidation and has material basis in homozygous mutation in the BRP44L gene on chromosome 6q27.

Identifier: DOID:0080363
Synonyms: MPC1-RELATED CONDITION; MPYCD
Parent terms: is a autosomal recessive disease; is a lactic acidosis; is a mitochondrial metabolism disease; is a Pyruvate Metabolism, Inborn Errors; is a Psychomotor Disorders
Evidence codes: IEA electronic annotation

Associated genes (1):
- mpc1 (mitochondrial pyruvate carrier 1): implicated via orthology, IEA based on MPC1 (Hsa), Mpc1 (Dme)
